# Lung Diseases, Interstitial

Organism: Homo sapiens
Source: Enrichr library DisGeNET
Set type: genes associated with a disease
Resource: https://www.disgenet.org

Genes (150):
IGF1R, AP3D1, MAPT, ADM, EGFR, WNT5A, STING1, VTN, AKAP13, HLA-DRB1, HARS2, ALOX5AP, CSF2, GBA1, BDNF, MAPT-AS1, ERF, HLA-DRB5, KANSL1, IGF1, ALOX5, ERVK-22, DPP9, HPS1, IFIH1,
SPPL2C, HGF, BTNL2, IL2, FOXF1, MUC1, FGF2, COL4A5, ITGA3, IFNG, ERVK-12, NKX2-1, IL1RN, CYP2B6, MS4A1, BLK, IL4, LRRC34, MYNN, DDX19A, IL6, RBM45, TRB, TP53, ABCA3,
EGF, CD226, IL18, CSF2RA, PDGFB, SPP1, GLRX, TGFA, MARS1, SFTPA1, IL17A, ACTRT3, PPIG, FEV, MSN, HPS4, IVD, STN1, SEMA7A, IL10, SFTPA2, SLC27A5, TGFB1, HLA-B, TNFRSF1B,
DEPTOR, TRBV20-1, MST1, PARP9, SLC2A10, DSP, IL1A, IFNA1, CEL, EXOSC10, ABCA4, FCER2, PRH2, KIT, FBN1, SFTPB, ERVK-11, CSMD1, NOD2, ZKSCAN1, MUC5B, AKT1, NTF3, KRT20, NSF,
CCS, TGFBR1, COPA, SOD2, CANX, MUC2, AP3B1, WNT3, DHX16, PRH1, PDGFA, PSMB2, TOLLIP, CD19, STAT4, FAS, SNRNP70, EZR, CXCL8, TRBV3-1, IL33, CCN2, LINC02210, IFNA13, TNFRSF1A,
FAM13A, TERT, IRF5, ALK, TFF1, BPIFB1, ICAM2, S100A9, HARS1, DDX46, IL1B, DISP2, HMGA2, PROS2P, TRBV28, HLA-DPB1, ITGAE, CXCL10, TNF, SFTPD, CCL5, LINC02210-CRHR1, CCL2, HSPA4, SFTPC
